Disease: Aromatic L-amino acid decarboxylase deficiency
Species: Homo sapiens
Database: Orphanet rare diseases and associated genes
Description: A rare, severe, genetic neurometabolic disorder associated with clinical manifestations related to impaired synthesis of dopamine, noradrenaline, adrenaline and serotonin. Clinical manifestations are typically characterized by early-onset muscular hypotonia, movement disorders (oculogyric crisis, dystonia), developmental delay, ptosis and non-motor symptoms (sleep disturbance, irritability, excessive sweating, and nasal congestion).
Identifier: ORPHA:35708
Parent terms: is a Disorder of catecholamine synthesis; is a Neurometabolic disease

Associated genes (1):
- DDC (dopa decarboxylase): disease-causing germline mutation(s), PMID:21541720 PMID:24865461
